TNK2 (tyrosine kinase non receptor 2)
Homo sapiens, KEA3, Cheng.KSIN library

Content: kinase-substrate interactions compiled by Cheng and colleagues

Substrates (23):
ABI2, AR, BCL3, CAMK2A, CAMKK1, CHEK1, CSNK1G2, CTTN, GNA12, GRK5, MBNL3, MDFI, MDM2, MTA1, OTUD7B, PINX1, PPP1R13L, RET, SRXN1, UHMK1, WAS, WWOX, ZYX
